Transcription factor: FOS (Fos proto-oncogene, AP-1 transcription factor subunit)
Organism: Homo sapiens
Source: ChEA3, ReMap ChIP-seq library
Content: genes near the strongest ChIP-seq peaks of the factor, merged over experiments

Putative targets (1454):
DUSP1, KLF6, LINC01303, CAPN2, ANXA1, ETS2, UBC, MIR5188, SOCS3, PLD1, DLGAP1-AS2, BHLHE40-AS1, ERRFI1, BHLHE40, TM4SF1, TM4SF1-AS1, LAMB3, MALAT1, NANOS3, RNU6-1248P, DLGAP1-AS1, MIR23A, MIR27A, MIR24-2, RN7SL236P,
S100A2, EPHA2, ANXA2, AREG, LINC01348, ATXN1, S100A10, RNU6-927P, AMPD3, PGS1, IL24, PLEKHG6, H3C2, H4C2, RNU6-384P, ADM, S100A4, H2AC4, S100A3, TGFBI, LINC00184, AHNAK, GADD45A, LINC01970, NFIL3,
LINC00880, IRF2BP2, CIRBP, MIR4492, MIDN, CASC19, SMAD3, MIR4470, ASPH, ENO1, ENO1-AS1, HM13-AS1, S100A5, ID1, LINC00656, RNU6-304P, RNU6-608P, H4C1, G0S2, LINC01714, ABLIM1, NQO2, LINC01011, HCG20, SEPTIN9,
RN7SL353P, LINC00189, ITGB6, BACH1, TRIB1, MIR3193, TNFRSF1A, H3C1, ZMYND8, UPK2, S100A6, PMAIP1, RN7SL391P, MT2A, MIR1293, PPP1R15B, BCL9L, TNFAIP3, ITPRIP, USP3, DDX47, CSNK1D, GPRC5A, FOSB, LRP11,
RNU1-133P, LINC01655, TNS4, RN7SL636P, STK40, MIR21, LINC02099, DDIT4-AS1, RNU1-7P, LINC00589, LINC01010, LINC02874, ATP8B1, ANXA3, LINC00592, LINC01554, H2BC3, C1orf116, H1-1, RNA5SP478, RNU6-450P, RNU6-403P, CIRBP-AS1, SMG9, F11R,
SNORD114-27, SNORD114-28, SNORD114-26, SNORD114-25, DDIT4, PFKFB2, SNORD114-29, ATP5F1D, H3C3, SNORD114-24, IER3, ACTN4, CD55, SNX27, SNORD114-23, PRICKLE2-AS3, SNORD114-22, RNA5SP252, LINC01354, MIR6088, SNORD114-30, SNORD114-21, GASAL1, LUCAT1, MIR6747,
NEAT1, MIR181C, IER3-AS1, CSRNP1, FLOT1, SNORD114-20, SNORD114-31, MIR181D, RNU7-156P, RNU7-195P, PLAU, KRT80, SERPINE1, PTPN1, MRTFA, ERCC1, MYEOV, LINC02288, HS1BP3-IT1, SBF2, MT1E, DDX60L, RP1L1, LINC02004, MAP7D1,
IL20, SERPINB1, NIBAN2, TRAPPC3, RN7SL688P, HM13, LINC01932, IL6R-AS1, IER5, HBP1, TRIB3, STK17A, CD109, GLRX5, BCL2L10, MIR6124, SCARNA13, UQCRHL, C11orf91, CD44, LINC00886, CBARP, ZSWIM6, FAM174C, PHLDA3,
SNHG10, ACSL3, F2RL1, GSG1, NTRAS, MIR6883, IL6R, MIR2117HG, MIR2117, RNU6-406P, PKM, YWHAG, BFSP1, POLD4, MIR4645, B4GALT5, AFF1, RNF145, BCL10, TGM2, RNA5SP44, KLF9, LINC01132, MIR6728, UPP1,
IER2, BCL3, STX10, DSTN, SDC4, KCNN4, MANCR, RNF217-AS1, RN7SL329P, SNORD114-19, RNF217, B4GALT1-AS1, ZDHHC7, MIR4785, MCFD2, ABLIM3, SLC20A1, ZFP36, B4GALT1, RN7SKP239, LINC01698, LTBP2, GSN-AS1, LEPR, LEPROT,
MAP3K14, MYOF, SNORD114-18, RAET1E, PSAP, PKP1, LINC02265, PHLDA2, PER1, MIR4260, SYS1, PHLDB2, ABCC2, RNU2-15P, ITPRIPL2, MT1M, IRF2BPL, MIR4530, C8orf74, MTHFD2L, NDRG1, TNFRSF10B, LINC00881, COL17A1, MYH9,
HINT3, LAMB1, NAIF1, SLC25A25, MIR6076, FOXO3, SFR1, SLC25A37, SNORD114-17, EGOT, HES7, ERGIC1, MPZL3, HAPSTR1, SYS1-DBNDD2, LINC02038, VPS37B, HSP90AB1, MIR4505, LINC01843, HES1, RN7SL619P, SLC26A9, MIR612, RN7SL466P,
TMEM14EP, PDE6A, ALCAM, CDKN1A, MICAL2, CAV1, EEF1G, RNU6-15P, ATP1A1, ANXA5, MAP2K3, LITATS1, MPZL2, ZC3H12A, PC, MAFK, PANDAR, HSD11B1, PTK2, CHML, IFNGR2, TM4SF20, MYOSLID, MIR100, TMEM245,
DDA1, NFKBIA, PLEKHG2, EPAS1, TRIM47, TGFBR2, SAT1, ABHD8, RNU6-20P, SNORD114-16, LINC01460, CLCF1, MIR5572, PXN, HMGA1, ABHD2, SEMA4A, MIR6835, NRSN2-AS1, NAA25, KRT19, RN7SL541P, ITGA5, MIR4289, LYRM1,
ERI2, DCUN1D3, KRT7, PTP4A2, LINC02205, RN7SL734P, SACK1A, LINC00862, PLAT, ALOXE3, RAP2B, SH3RF2, LEKR1, RNU6-742P, PTP4A1, PARD6B, RECQL5, LINC00963, CFAP58-DT, NRSN2, MIR3128, SAP30BP, LINC01154, AMN1, MIR661,
MIR222HG, LINC02015, CFAP58, PPM1N, LINC01730, SERPINB6, SNORD114-15, ENSA, FLNB, MIR3194, TMEM212, ZBTB7B, LDLR, IFNGR1, MIR6732, TNIP1, THOC6, NPB, LENEP, IL4R, MT-CO3, MT-TG, MT-ND3, MT-ATP6, MT-ATP8,
MT-TK, HCFC1R1, MT-TR, MT-CO2, MT-TD, MT-TS1, MT-ND4L, TMEM156, MT-ND4, ABALON, MT-CO1, MT-TY, MT-TC, SLC2A1-DT, MT-TN, H1-2, EXT1, MT-TA, RNU6-968P, MCL1, MT-TW, SLC2A1, LINC01271, ITGB1, RNU4-90P,
FLAD1, MIR4647, SNORD114-14, ARHGAP12, MT-ND2, C11orf86, MT-TM, MT-TQ, KIAA0513, CDCP1, PALLD, MT-TI, TSPAN15, ANO6, CLDN6, KRT15, HEXB, RNU6-756P, MT-TH, JADE2, MT-TS2, MT-TL2, MT-ND5, AP1S1, MT-ND1,
S100A16, MT-TL1, WBP2, FBXO32, MIR6090, CTRC, MIR29B1, RN7SKP249, PCYT2, PTPN4, MIR620, LINC01204, LINC01819, CKS1B, IL1R1, KRT5, MIR4258, SHC1, RNU6-993P, RNU6-456P, ENC1, LIVAR, RHOD, VAMP2, MIR205HG,
TES, CYTH4, VGLL3, LSM10, MEF2D, RNU6-1093P, EHD1, RN7SKP241, TXNDC2, CD7, MT-RNR2, MT-TV, SLC39A14, RNU4ATAC15P, LTBR, RN7SL215P, RN7SKP119, ISG20, ELK3, SULT2B1, TNFRSF12A, RAB31, DUSP12, MIR29A, CAVIN1,
FOSL2, BCL2L1, CTSB, KLHL5, RNU6-1138P, ALYREF, EMP1, EFHD2, SLC35B2, BDKRB1, MT1A, MT-ND6, CYP24A1, RNA5SP280, EFNA1, MIR4286, MT-TE, MT-CYB, ALAS1, CITED4, PFN1, LPXN, MIR4653, ARHGEF19-AS1, ANAPC11,
ZFP91, ZFP91-CNTF, MT-RNR1, SPAG7, RNU7-38P, RN7SKP69, RNU6-131P, MT-TF, LINC01909, TPCN1, DRC10, RNA5SP443, LINC01907, DHRS1, DPP4, NOP9, TSTD1, CXCL2, AKR1B1, ZNF683, FOS, EPCAM, MIR8085, ENO3, ITGB1-DT,
MIR7848, DYNLT4, MYC, RGS2, NEK7, TENT5B, BTBD19, IL1A, PEDS1, RN7SL66P, PEDS1-UBE2V1, LAMC1, PANX1, MT-TT, MIR3150BHG, RNU7-124P, SNORD114-13, FOSL1, NKIRAS1, TRNP1, MT-TP, UTP25, MIR3150B, LBR, RNU7-85P,
MET, ATP13A3-DT, MIRLET7A2, ITGA2, RNU4-10P, RNY1P10, MRPL34, NPC1, MIR192, HROB, EDN2, HSPB1, H4C5, MIR6864, MIR548Q, AP5S1, GNA12, PERP, LAPTM4A, MIR6787, CASC11, MIR194-2, LAMC2, LINC01960, CHRNA9,
SH3TC1, LITAF, WDR81, H2BC7, KYNU, LINC01273, GPR87, ITGA6, H2AC7, RNA5SP151, MIR22HG, RNU6-1013P, LINC01762, FAM131A, LINC02900, MED29, TECR, PLOD2, RNU7-11P, MIR6865, LTB4R2, SCHIP1, UBE2H, RNU6-176P, LUADT1,
PAF1, PHC2, SMIM29, TRAFD1, NR1D2, SOCS5, ADAMTSL4-AS1, SLC7A11, LGR4, MIR1208, COL8A1, ITGA3, ADGRF3, RNU6-560P, MIR4776-1, CDC42BPG, PAWR, MIR6504, MBNL1-AS1, AQP3, DUSP14, MIR205, SNORD114-12, ARID3B, SPMIP3,
MIR6822, GBE1, MIR6510, RTN4, HDAC5, CAMK2G, JUP, RNU7-45P, LINC01802, RN7SL334P, FTH1, MIR583, CXCL8, IGF2R, ZBED11, FBXL5, H3C4, LINC00895, FGD6, FAM50B, RNU7-181P, ATP13A3, SLC16A3, SPSB1, SIRT7,
ADORA2B, SUB1, RNU6ATAC41P, MYL6B, ZNF774, MIR22, SDCBP2-AS1, LAMA3, VIM, VEZT, LINC00243, PLK3, CIDEB, LTB4R, VGF, SMAD7, BAG3, CCDC9, IQGAP1, STN1, PROC, MIR194-2HG, STOM, TLR9, SACK1C,
OTUD3, IL1B, SCNN1A, PDLIM5, PPP1R14B, SDCBP2, S100A14, SNORD114-11, HMG20B, RNU6-1218P, MIR3163, DOCK5, STRN3, LINC01991, DVL2, BICDL2, TTLL11, PLCB3, DNASE2B, RTN2, LINC01270, RNU6-1324P, LINC01992, SWSAP1, RNU1-96P,
LINC02012, SLC38A2, H2BC8, GSR, CDC42EP4, NOXA1, LINC02541, MIR639, EXD3, LINC02354, H2AC8, CAPN8, ARL6IP5, VIM-AS1, RNU7-55P, FCRLB, PTPN14, DNAJB1, SFN, ARID5A, ZFPM2-AS1, ERI1, NECTIN4, YWHAQ, ZNF395,
TNC, OSMR-DT, OSMR, PI16, CD9, TUBA4A, ITGB8, CLDN9, MIR3138, DNASE1L3, RN7SKP226, KCTD4, AP4S1, SNORD66, LINC00974, LAMA5, SCARB1, MFSD12, ODAD1, OVAAL, KDM6B, MT3, FOXK2, RN7SL392P, RHOB,
SARS1, CLU, SMOX, RNU6-925P, MIR3148, DNAJB2, C10orf55, RN7SL328P, TMC1, HDAC7, RN7SL174P, LINC01768, EMP3, BBC3, ACSL1, MIR7854, VXN, ZBTB43, SLC50A1, TINAGL1, STAT3, MIR5194, LINC01549, SNORD114-10, TRIB2,
PHF23, METTL27, SNORD118, LINC00520, JUN, KLHDC9, HMOX1, SLC30A1, SH3BGRL3, RAB7B, VAPA, HEXIM2, ESYT1, MIR4259, LINC02901, XPNPEP1, MAFG, PADI3, CFAP45, ADAM9, MIR3936, HEXIM1, ATF3, ZC3H10, MILIP,
CALM2, IRF6, TM2D2, LIMK1, DYRK1A, OSGIN2, RNU5F-1, OLR1, DUSP10, ARHGAP17, EFNA2, ITGB4, ANGPT1, MIR6886, LINC00332, NIPAL3, SNTB2, TWF2, TMEM44-AS1, MIR6730, RALB, GPR137, RN7SL197P, CSNK1E, PLIN2,
GLRX, TFAP2A, MIR3137, MRPS10, MAFF, RN7SKP198, RNU6-1304P, TENT5A, ZFP36L1, SPINK4, CLIP2, FKBP2, JPT2, NFKBIE, JUN-DT, DUSP5, PISD, RNF19B, ATP2B4, LINC00578, MIR145, VPS4B, LINC02029, ECSIT, DUSP7,
YOD1, LINC02507, CLIC4, SLC22A5, CALML3-AS1, CEBPB, MIR3936HG, ECH1, MAP3K2, TLCD2, RNU2-31P, SHISA4, EGLN3-AS1, FCMR, ADRB2, LINC00322, DDAH1, BCAR1, LINC00705, H4C8, RNU6-157P, CEBPG, HPS5, GTF2H1, EEF2K,
LINC00222, MMP1, GABARAP, RNU6-758P, SFTA1P, SLC60A2, TLCD1, NEK8, NPTN, LINC01985, TMEM78, SLC2A12, CEBPB-AS1, RNF144B, RPL41, CARD10, GSEC, CD70, PABPC1, CCN1, SNORD4B, USF1, SNORD42A, ST3GAL4, SNORD83B,
DAPK3, PIM3, RNU4-27P, SNORD114-9, SNORD4A, MIR6750, TMEM52B, NAV2-AS3, RN7SL254P, STPG1, RNU6-158P, TNFRSF10C, VSIG8, NABP1, AEN, DBN1, CACUL1, SNORD42B, LYPLA2, ZFP36L2, MAST4-AS1, TRAF1, ZNF217, FHOD1, LINC01910,
C2CD4A, SLC67A1-AS, ASXL1, LINC01619, RN7SL600P, SLC26A2, MMP10, GPX4, TTC7A, TFPI, MIDEAS, MYL6, LINC02547, PTPRH, SOX7, LGALS3, SERPINA2, MARCHF10, NUAK1, TMEM107, RPL23A, ACVR1, RN7SL39P, MIR29B2, RNU6-1211P,
IKBKB, FKBP5, RNU6-242P, TUBA4B, UBA3, PYGO2, KRT7-AS, STK11, SNORD83A, KRT18, PTK2B, RN7SKP155, UBAP1, TPM4, FURIN, GRHL3, TCEANC, BIRC3, ATP6V0D2, LINC03040, CAV2, TRIM35, RN7SL363P, ZNF462, HOXA-AS2,
TFAP2A-AS1, NR1D1, RPEL1, CAB39, RNU6-952P, PDLIM1, ARHGAP18, UPP2, MIR29C, MNT, RNA5SP155, KRT8, DDX59, MIR6821, RNU5B-3P, ODC1, LINC01855, RSAD1, VASP, NUDT18, AKIRIN2, CCDC57, LINC01151, MCHR1, LINC00479,
C11orf68, LINC01126, AMIGO2, RNU6-733P, S100A11, MIR2116, RAB34, PPP2R5A, LINC00112, PLPPR2, SBNO2, TPT1-AS1, NSFL1C, DRAP1, TPT1, H2BC4, PMEPA1, IL17RE, ETV4, NEURL2, H2AC6, ST14, RNU6-148P, CDC42EP1, BTG1,
CTSA, TERF2, HTR1D, PITPNM2-AS1, MIR6843, RNA5SP165, SNORA31, LINC01754, NAV2-AS2, SNORA80B, CNN1, LINC00973, JAG1, CCN4, ATG14, H3C6, BCYRN1, LINC01173, PCED1B, DAW1, DHRS13, BZW2, MIR143, CIC, ELL,
MAP2K1, SLC25A11, RNU6-919P, TIPIN, PADI1, ENTPD7, SELPLG, SPATA25, NKILA, RRM2, MAPRE2, PLA2G6, RN7SL36P, MYCBPAP, CARINH, PPP1R15A, PIGC, ANKMY2, TUBB, MIR324, AHNAK2, ATP5IF1, SLC1A5, MIR5689HG, MIR554,
WDR1, LINP1, LNX2, MDM2, RANGAP1, MIR3190, H4C4, SIAH2-AS1, RNF167, TM4SF18, CD274, PPTC7, KRT6A, LRP1, ITGAV, XXYLT1-AS2, KCTD12, HDAC3, RELL2, P2RX7, SCYL1, GDF15, POLR1D, HSPBAP1, TRERNA1,
SIAH2, LINC02551, CRIM1, ANLN, MAPK8IP3, MATCAP2, CXCR5, SNORD37, LINC00518, PITHD1, UBXN8, RN7SL418P, PTPRB, RNU6-1291P, MACC1, NDEL1, TMEM100, LINC02539, NSMCE1, MIR6814, MMP3, PRNP, ELOA-AS1, RN7SL862P, RN7SKP193,
LINC02454, MIR1288, RNU6-990P, ACOT9, PPP1R3C, NUBP1, SDC1, ZSWIM1, DHRS3, SNHG28, ENTPD8, CLBA1, PDLIM7, HKDC1, ARHGAP26-IT1, SGMS2, MIR330, LINC01679, AP3M2, HOXA2, PDZD7, SFXN3, SP1, PLCD3, SLC49A4,
CENPF, ANXA4, GSK3A, FAM174B, MIR548AC, CALML3, LINC01895, OXSR1, MIR4295, RN7SL473P, S100A12, KRT86, STAT6, ACBD4, CCDC85B, TRDMT1, DSG2, CYRIB, MIR3973, LMNA, PAPPA, PKP2, TIPARP-AS1, TBPL2, SMIM14,
RNU5D-1, GPAT3, DNMBP, UNC13D, MIR7155, PPM1M, C9, KPNA7, KLF5, DKK3, SNORA28, RN7SL163P, EML2-AS1, GNPDA1, CCDC88B, LINC00702, ADRA1B, RABGGTA, ARHGDIA, TUFT1, MIR3189, KRT20, P2RY13, SQOR, CARHSP1,
PACSIN2, DEDD2, MIR4783, GLI3, ZNF526, PXN-AS1, JAGN1, TMEM205, B3GNT5, RPLP0, MIR3188, CRYBG2, HSPG2, MDC1, PDGFC, TMSB4X, ELP5, MIR942, JUND, CCL20, RAD23B, RN7SL397P, PFDN1, MIR6749, CD82,
RAB3D, MIR6870, GAPLINC, TIPARP, FAM184A, RNU6-113P, ABCB11, ZBED2, CDH17, MIR4799, TMEM244, C12orf75, EEF2, KCMF1, KRT23, PRCC, TSPAN5, SLC9A5, APPL2, ERF, NUAK2, TMEM51-AS2, KRT75, MFSD1, SERPINA3,
RHOF, ACOD1, ARHGEF37, CARD19, USHBP1, RNA5SP449, OLMALINC, MARK3, EIF4G1, CPA5, CTDNEP1, SNORD43, MIR4284, NATD1, RNU5E-6P, ATP5F1E, CSNK1A1, TBC1D22B, RNA5SP41, PRPSAP1, DCTN4, MIR614, ENKUR, PTPRK, EIF5,
RARRES1, ZC3H12C, FTL, SLC41A2, SLC67A1, DNAJC8, PYGL, IKBKE-AS1, ACBD6, MIR8066, LINC02028, RNU6-961P, MAP1LC3C, ANO8, SESN2, PLGRKT, PRELID3B, GTPBP3, GALE, TMBIM1, TMEM217, MEX3A, MIR548C, LIF-AS1, DLG4,
ARHGAP10, SLC16A1, LINC01089, FIBP, RNU6-971P, EHD4-AS1, KCTD20, LINC01449, EEIG1, DPM3, PXT1, SNCG, MIR6513, CLDN16, SEMA3C, RN7SL140P, GLB1L, CLDN1, STK16, SLC16A1-AS1, CREG1, KIF18A, PKIG, METTL15, CCDC159,
TUBB1, TMEM151B, PLTP, NMRAL1, NFATC2, DNAJC5B, MIR6782, TLR4, ANKLE1, RAPGEF1, RNF222, SIRPB2, SNORD114-7, MIR5094, MIR3174, FRMD8, KRT6B, UBE2V1, EXTL3, RNU1-55P, CLCN6, RAB9A, ANKRD11, DNAJB5, HCCAT5,
SETD1B, ATF6, LINC01423, RNY3P2, MIR548G, PF4V1, VCL, PLEKHA2, RNU7-186P, MLH3, SPG7, INSIG1, LINC02580, OCIAD2, PTHLH, ID3, ART4, EML2, CD28, TMEM43, LINC01607, RNA5SP38, DNAJB5-DT, LINC01485, RNU6ATAC18P,
DIAPH1, RDUR, CHCHD4, DENND3, EGR3, PLEKHA4, ODF1, VEGFB, SNORD1A, KPRP, CREB3L4, SNORD1B, TPD52L2, RNU6-898P, LINC01778, AP2S1, MIR5191, POLR2E, S100A8, ADAM17, CUZD1, SNORD1C, SLC39A1, RPL3, MED18,
LINC00111, GPR183, MTHFR, HEY1, LINC01333, SNHG16, HERC3, ARID5B, CXCL6, H4C3, AAK1, NUCKS1, SERPINA1, MRPL24, FLOT2, C3orf52, MIR5689, HOXA1, RAB30, H1-6, TBX19, TUBG2, LINC02323, STAT5B, EHF,
USP12-AS2, HOXA-AS3, BLOC1S5, NBEAL2
